PGAM4 (Homo sapiens): relations recorded in curated interaction databases

PGAM4 interacts with BAG1 (BioGRID) [PMID 34428256]; BPGM (BioGRID) [PMID 33961781]; CCNL1 (BioGRID) [PMID 33961781]; CCSER1 (BioGRID) [PMID 33961781]; CCT2 (BioGRID) [PMID 33961781]; CCT3 (BioGRID) [PMID 33961781]; CCT4 (BioGRID) [PMID 33961781]; CCT5 (BioGRID) [PMID 33961781]; CCT6A (BioGRID) [PMID 33961781]; CCT6B (BioGRID) [PMID 33961781]; CCT7 (BioGRID) [PMID 33961781]; CCT8 (BioGRID) [PMID 33961781]; CFAP20 (BioGRID) [PMID 33961781]; CFTR (IntAct/BioGRID) [PMID 26618866]; DDRGK1 (BioGRID) [PMID 32807901]; DYM (BioGRID) [PMID 33961781]; EPB41L4B (BioGRID) [PMID 33961781]; GPX4 (BioGRID) [PMID 26344197]; GRXCR1 (BioGRID) [PMID 33961781]; HEY2 (BioGRID) [PMID 33961781]; IL2RA (BioGRID) [PMID 33961781]; OTUD1 (BioGRID) [PMID 35941131]; PDCL (BioGRID) [PMID 33961781]; PDCL3 (BioGRID) [PMID 33961781]; PGAM2 (IntAct/BioGRID) [PMID 26186194, 28514442, 33961781].
PGAM4 interacts with PPM1B (BioGRID) [PMID 33961781]; RPSA2 (BioGRID) [PMID 33961781]; RYK (BioGRID) [PMID 33961781]; SH2D4A (BioGRID) [PMID 33961781]; SPAST (BioGRID) [PMID 33961781]; TCP1 (BioGRID) [PMID 33961781]; TFEB (BioGRID) [PMID 33961781]; TRIM14 (BioGRID) [PMID 29053956]; TRIM25 (IntAct) [PMID 22810585]; TXNDC9 (BioGRID) [PMID 33961781]; UFL1 (BioGRID) [PMID 32807901].